# mucilage biosynthetic process involved in seed coat development

Organism: Arabidopsis thaliana
Source: Gene Ontology annotations
Aspect: biological process
Evidence codes: IBA biological aspect of ancestor; IDA direct assay; IGI genetic interaction; IMP mutant phenotype

The chemical reactions and pathways resulting in the formation of mucilage that occur as part of seed coat development; mucilage is normally synthesized during seed coat development.

Genes annotated directly (19):
- SEC8 (subunit of exocyst complex 8): acts upstream of or within, IMP PMID:20618910
- AT1G76880 (Duplicated homeodomain-like superfamily protein): acts upstream of or within, IMP PMID:25658798 | involved in, IDA PMID:35038740
- ROH1 (uncharacterized protein): acts upstream of or within, IMP PMID:20618910 | involved in, IBA
- AT3G10320 (Glycosyltransferase family 61 protein): acts upstream of or within, IMP PMID:26482889
- OMT1 (O-methyltransferase 1): acts upstream of or within negative effect, IMP PMID:32354877
- HDG2 (homeodomain GLABROUS 2): involved in, IGI with CESA5 PMID:33631797
- CESA5 (cellulose synthase 5): involved in, IMP PMID:36432874
- AT5G62620 (Galactosyltransferase family protein): acts upstream of or within, IMP PMID:26690932
- IRX14 (Nucleotide-diphospho-sugar transferases superfamily protein): acts upstream of or within, IMP PMID:26482889
- SOS5 (Fasciclin-like arabinogalactan family protein): acts upstream of or within, IMP PMID:26482889 | involved in, IBA
- EXO70A1 (exocyst subunit exo70 family protein A1): acts upstream of or within, IMP PMID:20618910
- AT1G21070 (Nucleotide-sugar transporter family protein): acts upstream of or within, IMP PMID:25053812
- GATL5 (galacturonosyltransferase 5): acts upstream of or within, IMP PMID:24092888 | involved in, IBA
- NSI (nuclear shuttle interacting): acts upstream of or within positive effect, IMP PMID:32354877
- COBL2 (COBRA-like protein 2 precursor): acts upstream of or within, IMP PMID:25583925
- MUM2 (Glycosyl hydrolase family 35 protein): acts upstream of or within, IMP PMID:18165329
- AT3G06440 (Galactosyltransferase family protein): acts upstream of or within, IMP PMID:26690932
- FEI2 (Leucine-rich repeat protein kinase family protein): acts upstream of or within, IMP PMID:26482889 | involved in, IMP PMID:36432874
- MYB5 (myb domain protein 5): acts upstream of or within, IMP PMID:19136646

Genes annotated directly: involved in, IBA (4):
AT4G11300, AT4G23530, GATL6, GATL7

Identifier: GO:0048354
Synonyms: mucilage anabolism during seed coat development; mucilage formation during seed coat development; mucilage synthesis during seed coat development
Parent terms: is a mucilage biosynthetic process; part of seed coat development
